Set: MP_ABNORMAL_KIDNEY_MEDULLA_MORPHOLOGY
Species: Mus musculus
Database: MSigDB 2026.2.Mm, Mammalian Phenotype Ontology
Description: any structural anomaly of the inner portion of the kidney consisting of the renal pyramids
Exact source: MP:0003014

Members (50):
Mmp17 Nek8 Adamts1 Sdc4 Umod Fryl Pkd1 Akr1b1 Slc3a1 Pkd2 Dzip1l Kl Nphs1 Slc12a1 Fgf10 Ren1 Gpc3 Mmp14 Rhcg Slc4a1 Col4a1 Invs Bcl2 Glis2 Sctr
Id2 Lgmn Nfat5 Agt Pax2 Vamp8 Aprt Pbx1 Sclt1 Esrrg Pde1a Ace Aqp2 Ret Ptgs2 Sugct Prkag2 Cdkn1c Tcf21 Fgf7 Arsk Fstl1 Crim1 Hsd17b2 Lepr
